L-cystine transmembrane transporter activity
Sus scrofa, Gene Ontology annotations

Enables the transfer of L-cystine from one side of a membrane to the other.

Identifier: GO:0015184
Parent terms: is a sulfur amino acid transmembrane transporter activity; is a L-amino acid transmembrane transporter activity; is a modified amino acid transmembrane transporter activity
Aspect: molecular function
Evidence codes: IBA biological aspect of ancestor; IEA electronic annotation

Genes annotated directly (2):
- CTNS (cystinosin, lysosomal cystine transporter): enables, IBA; IEA
- SLC1A4 (solute carrier family 1 member 4): enables, IEA
